microRNA set: epithelial structure maintenance (GO:0010669)
Species: Mus musculus
Database: miEAA, GO Annotations indirect mature

microRNAs (16):
mmu-miR-149-5p, mmu-miR-125b-1-3p, mmu-miR-541-5p, mmu-miR-136-5p, mmu-miR-1a-3p, mmu-miR-362-5p, mmu-miR-24-3p, mmu-miR-124-3p, mmu-miR-694, mmu-miR-338-5p, mmu-miR-133a-3p, mmu-miR-1896, mmu-miR-150-5p, mmu-miR-758-3p, mmu-miR-340-5p, mmu-miR-466l-3p
